microRNA set: RPL37A
Species: Homo sapiens
Database: miEAA, NPInter mature

microRNAs (52):
hsa-miR-106b-3p, hsa-miR-1265, hsa-miR-127-5p, hsa-miR-1295a, hsa-miR-1305, hsa-miR-133b, hsa-miR-139-3p, hsa-miR-140-3p, hsa-miR-146a-3p, hsa-miR-146b-5p, hsa-miR-149-3p, hsa-miR-151a-3p, hsa-miR-152-3p, hsa-miR-15a-3p, hsa-miR-1825, hsa-miR-185-3p, hsa-miR-199a-3p, hsa-miR-199a-5p, hsa-miR-199b-3p, hsa-miR-199b-5p, hsa-miR-216a-3p, hsa-miR-219a-5p, hsa-miR-2277-3p, hsa-miR-25-3p, hsa-miR-27b-3p,
hsa-miR-28-3p, hsa-miR-3064-3p, hsa-miR-31-5p, hsa-miR-3125, hsa-miR-3174, hsa-miR-340-5p, hsa-miR-3681-3p, hsa-miR-371a-3p, hsa-miR-4276, hsa-miR-4302, hsa-miR-4306, hsa-miR-4311, hsa-miR-452-3p, hsa-miR-542-3p, hsa-miR-575, hsa-miR-593-3p, hsa-miR-615-3p, hsa-miR-627-5p, hsa-miR-6504-3p, hsa-miR-660-5p, hsa-miR-708-3p, hsa-miR-7153-5p, hsa-miR-765, hsa-miR-766-3p, hsa-miR-875-3p,
hsa-miR-877-3p, hsa-miR-934
